GO term: fungal-type vacuole membrane
Species: Candidozyma auris
Database: Gene Ontology annotations
Description: The lipid bilayer surrounding a vacuole, the shape of which correlates with cell cycle phase. The membrane separates its contents from the cytoplasm of the cell. An example of this structure is found in Saccharomyces cerevisiae.
Identifier: GO:0000329
Synonyms: membrane of vacuole with cell cycle-correlated morphology
Parent terms: is a lytic vacuole membrane; part of fungal-type vacuole
Aspect: cellular component
Evidence codes: IEA electronic annotation

Genes annotated directly: located in, IEA (8):
B9J08_000056 B9J08_000235 B9J08_001776 B9J08_003355 B9J08_003883 B9J08_004240 B9J08_004827 B9J08_004948
